dolichyl pyrophosphate Man9GlcNAc2 alpha-1,3-glucosyltransferase activity
Dictyostelium discoideum, Gene Ontology annotations

Catalysis of the addition of the first glucose residue to the lipid-linked oligosaccharide precursor for N-linked glycosylation; the transfer of glucose from dolichyl phosphate glucose (Dol-P-Glc) on to the lipid-linked oligosaccharide Man(9)GlcNAc(2)-PP-Dol.

Identifier: GO:0042281
Synonyms: dolichyl-P-Glc:Man9GlcNAc2-PP-dolichyl glucosyltransferase activity
Parent terms: is a dolichyl-phosphate-glucose-glycolipid alpha-glucosyltransferase activity
Aspect: molecular function
Evidence codes: IBA biological aspect of ancestor; IEA electronic annotation; ISS sequence or structural similarity

Genes annotated directly (1):
- alg6 (dolichyl-phosphate-glucose alpha-1,3-glucosyltransferase): enables, IEA; ISS; IBA
